Organism: Mus musculus
Source: Gene Ontology annotations
Aspect: biological process
Evidence codes: IBA biological aspect of ancestor; IEA electronic annotation; ISO sequence orthology

Genes annotated directly (1):
- Ada (adenosine deaminase): involved in, IBA; IEA; ISO

GO term: negative regulation of adenosine receptor signaling pathway
Any process that stops, prevents, or reduces the frequency, rate or extent of the adenosine receptor signaling pathway. The adenosine receptor pathway is the series of molecular signals generated as a consequence of an adenosine receptor binding to one of its physiological ligands.
Identifier: GO:0060169
Synonyms: negative regulation of adenosine receptor signalling pathway
Parent terms: is a negative regulation of G protein-coupled receptor signaling pathway; is a regulation of adenosine receptor signaling pathway
Regulates: negatively regulates G protein-coupled adenosine receptor signaling pathway
